Set: periventricular stratum of r7Tr
Species: Mus musculus
Database: Enrichr library Allen Brain Atlas
Set type: genes expressed above or below the brain average in a brain structure
Resource: http://www.brain-map.org/

Up-regulated or higher (301):
Ascc3, Wdr45, Mc4r, Sycp2, Tmem61, Klc4, Asb2, Ctnna3, Esrrg, Hectd3, C3ORF33, Tmem39a, Gan, Mgat4b, Rida, Ing1, Taf5, Dsc2, Cd80, Greb1l, Gfra4, Ddx11, Col13a1, Apobr, Ucp3,
Frs3, Chrm5, Slco1c1, ADSS, Lta4h, Rbbp5, Ghr, Galr2, Fzd4, Tpcn2, Dnajc5g, Alx1, Snx32, Pkd2l1, Nfatc2ip, Zfx, Scgn, Egfl8, Helq, Zfp142, Pdss2, ZNF665, Med18, Kctd19, Sdr39u1,
Kcp, Ttc34, Dip2c, Snx27, Nhs, Itga6, Ndufaf2, Adh5, Scn9a, Dcdc5, Leprot, Spmap2, Agr2, LOC100505478, Nobox, Plekhn1, Lrp1b, Tmem43, Eif4ebp3, Tbata, Sycp3, Iqch, Adamts6, Aldh5a1, Ift27,
Kcna5, Gabrr2, C8ORF74, Aif1, Mrgprd, Ddr1, Pde7a, Elf4, Abca13, Lama1, Phb1, Or10q1, Znrd2, Cyp2s1, Wdr73, Fggy, Apcs, Dmac2l, Fech, Vrtn, Ints11, Lin9, Trat1, Mavs, Pyroxd2,
Celsr1, Pigx, Slc39a9, Mast4, Tmc4, Slc30a5, C1galt1c1, Igf1, Plaat5, Pax4, Dydc2, Tcf19, Rem1, Bpifb1, Prpf3, Dcaf11, Zcrb1, Itprip, Abcc8, Tas2r138, Hdhd3, Ccdc61, Mb, Pax8, Mbtps2,
Nfatc3, KIAA0391, Wfikkn1, Gab1, Tc2n, C16ORF62, Bend3, Kat5, Pcdh9, Aldh1a3, Hoxa2, Adam19, Nodal, Galntl5, Serac1, Wdr70, Abcb11, Mov10l1, Awat1, Rbm3, Capza3, Rbpms2, Spint4, C4ORF19, Plekha3,
Catsper2, Adam9, Cda, Armcx5, Tada2b, Mfsd12, Tmem192, Fam174a, Lipt2, Dgkq, Acp6, Pdgfrb, Ipo8, Cyp7a1, Rtl5, Lrrc10, Ccdc90b, Dis3l, Ripply2, Gadd45gip1, Ptcd2, Tgfb1, Mad1l1, Lcn6, Ly6g6c,
Raver1, Arhgef16, Ube3c, Mitf, Mocos, Itga10, Fan1, Hyal2, Prodh2, Oat, Adamts10, Msgn1, Tln1, Elovl7, Cryba4, Cdkn2b, Aqp1, Mrpl10, Ugt3a1, Clcn6, Abhd10, Tyw3, Lrrc8c, Cdc5l, Xpnpep2,
Mospd3, Acad9, Ppy, Zfp341, Pde3b, Nrl, Ankrd34b, Lrch2, Olig3, Mab21l2, Bola1, Rnf222, Upf3b, St8sia4, Snx22, Ndst2, Pcdhb16, Gramd2b, Cimap1a, Dmbx1, Slc15a4, Asb14, Dcaf8, Idua, Xirp1,
Slc35b3, Lrrc8a, Prpf40b, Gemin5, Myh7, Zfp704, Elavl1, Sack1b, Nsdhl, Jak3, Lrrc52, Hmx1, Pus7, Zfp112, Stx17, Ppip5k2, Bivm, Bhmt2, Rrm1, Mrps25, Pafah1b3, Nol7, Zfp846, Fastkd2, TAZ,
Gal3st2, Acly, Anapc2, Mkks, Sdr16c5, Tshb, Rhag, Pitpnm3, Etv3, Brcc3, Rasgrp3, Rragb, Fam170a, Ifne, Ckap2l, Gas2l1, Prkaa1, Phkg2, C9ORF64, Tm9sf4, Gjb3, Utp15, Phox2a, Gkap1, Vegfb,
Pdzd7, Patl2, Inmt, Ankrd61, Gtf3a, Rpusd4, Tmtc3, Mill2, Kcnk9, C16ORF58, Klf1, Yju2b, Syt4, Cul4b, Ccdc97, Ddt, Scaper, Pex11b, Zfp622, Psapl1, Papln, Mettl15, Jkamp, Csgalnact2, Ptcra,
Pkhd1l1

Down-regulated or lower (300):
Ada, Adam11, Adat1, Agbl5, Agpat1, Agxt, Ahsa1, Alas1, Aldh3a2, Alkbh7, Ang, Anpep, Ap4e1, Apoc4, Apof, Appbp2, Araf, Areg, Arf6, Arg1, Arhgap17, Armc5, Asb17, Aspn, Atf7ip,
Atp6v1b1, Aup1, Banp, Bet1l, Bhlha15, Bmp15, Brox, Bsnd, Btg3, C11ORF54, C15ORF43, C16ORF70, C17ORF53, C19ORF25, C1ORF56, C5ORF30, Cav3, Ccdc182, Ccdc77, Ccnl2, Cd300e, Cd40, Cdc42ep5, Cdca3, Cdca5,
Cdca7, Cep57l1, Chac2, Chchd6, CHST6, Cidea, Clcnkb, Cldn8, Col18a1, Cpt1b, Cryz, Ctsh, Cxcl17, Cpn1, CYP3A5, Dapk2, Dcaf12, Dcbld1, Dctn5, Deaf1, Depdc1b, Derl1, Dhrs11, Dnaaf4, Dync1li1,
Eaf2, Ebi3, Ebp, Eif3m, Eif4ebp1, Eif4ebp2, Emp3, Epx, Erlec1, Esm1, Etaa1, F2rl1, Fam110a, Fam133b, Fam20b, Fam32a, Fam89a, Fancb, Fancd2, Fank1, Fasl, Fblim1, Fbp2, Fbxw4, Fcmr,
Fgd6, Fgg, Fiz1, Flcn, Frmd6, FUT10, G6pc2, Gatd1, Gch1, Gdf6, Gfpt2, Ghdc, Gimap6, Glod5, Gnmt, Gpr26, Gpr3, Gpr39, Gtf2e2, Hbs1l, Hmg20a, Hoxc12, Hrh4, Hsd17b4, Htr6,
Htra4, Hyal1, Ido2, Ifna4, Igfbp1, Igsf3, Igsf9, Il24, Il31ra, Inpp1, Jam2, Kcne5, Kdm3a, KIAA1598, Kif2c, Klf15, Klhdc4, Kras, Lect2, Lif, Lix1, Lmbr1, LOC100132146, Lrit1, Lrrc40,
Lrrc42, Luc7l, Lyplal1, Lyrm2, Mageh1, Map3k15, Gck, Mbl2, Mcoln2, Med29, Med6, Med7, Metap2, Mfap2, Mfng, Mical2, Mis12, Mgat1, Morc1, Mprip, Pip, Myl6b, Myoz1, Naa35, Nans,
Ncaph, Nck1, Nedd4l, Nhej1, Nkd1, Nnmt, Nop16, Nrap, Nsmce4a, Nup50, Nup88, Nxnl1, OR1L6, OR2T8, Or4b1, Or4k2, Or5a1, Padi6, Pah, Pank3, Pcdha7, PCDHGB3, Pck2, Pdc, Pdcd1lg2,
Pfas, Phf23, Pirb, Pla2g15, Pla2g3, Plec, Plxnc1, Pole2, Polr1g, Polr2d, Pou4f3, Ppp1r42, Prdm9, Prnd, Prss23, Psmb8, Pum1, Qpct, Rab17, Rad51ap1, Rad9b, Rarres1, Rbm8a, Rbmx2, Rcc1,
Reep3, Rfc4, Rgmb, Rlbp1, Rnasek, Rnf144b, Rnf180, Rpap2, Rsu1, Rybp, Samd3, Sds, Scly, Scn5a, Sdhc, Serinc4, SERPINA1, Serpinc1, Sfxn2, Sgce, Sirpb1a, Sirt6, Slc16a13, Slc23a1, Slc25a38,
Slc3a1, Slc4a1ap, Smtnl1, Snrnp70, Snu13, Snx11, Sobp, Spata1, Sqor, Srpx2, Ssx2ip, Stag2, Strc, Svbp, Syce1, Tbc1d10a, Tecpr1, Tesk2, Tgm4, Thap1, Tlcd4, Tm9sf1, Tmbim6, Tmem144, Tmem179b,
Tnni3, Traf1, Tram1, Trdn, Trib2, Trim47, Trim55, Tspan10, Tspyl1, Ttc8, Tubg2, Ucn3, Uhrf1, Vma22, Vps13c, Xrcc4, Yipf5, Zbtb33, Zc3h10, Zcchc9, Zfp426, Zmynd11, ZNF334, ZNF408, Zscan20
